Phenotype: resistance to chemicals: increased (propolis extract)
Species: Saccharomyces cerevisiae S288C
Database: Saccharomyces Genome Database phenotype annotations
Parent terms: is a resistance to chemicals: increased

Genes whose perturbation gives this phenotype (1):
- PDR1 (drug-responsive transcription factor PDR1): reduction of function, classical genetics PMID:41105141
